Gene set: Hydralazine
Species: Homo sapiens
Database: Harmonizome dataset CTD Gene-Chemical Interactions
Description: The 1-hydrazino derivative of phthalazine; a direct-acting vasodilator that is used as an antihypertensive agent. (Chemical Entities of Biological Interest Ontology, CHEBI_5775)
Link: http://ctdbase.org/detail.go?type=chem&acc=D006830
Set type: chemical
Association: gene-chemical associations by manual literature curation
Measurement: association by literature curation

Genes (22):
ELN, CYP1A1, MAPK3, MAPK1, AGT, FOS, CDKN2A, IL6, REN, TNF, RAMP3, RAMP2, TP53, SERPINE1, SLC22A2, CYP1A2, NAT2, CDKN1B, FOXP3, IL10, THBD, PCNA
